# RNA polymerase I complex

Organism: Mus musculus
Source: Gene Ontology annotations
Aspect: cellular component
Evidence codes: IBA biological aspect of ancestor; IDA direct assay; IEA electronic annotation; ISO sequence orthology

RNA polymerase I, one of three nuclear DNA-directed RNA polymerases found in all eukaryotes, is a multisubunit complex; typically it produces rRNAs. Two large subunits comprise the most conserved portion including the catalytic site and share similarity with other eukaryotic and bacterial multisubunit RNA polymerases. The remainder of the complex is composed of smaller subunits (generally ten or more), some of which are also found in RNA polymerase III and others of which are also found in RNA polymerases II and III. Although the core is competent to mediate ribonucleic acid synthesis, it requires additional factors to select the appropriate template.

Genes annotated directly (8):
- Polr1b (polymerase (RNA) I polypeptide B): part of, IDA PMID:9236775; IBA; ISO; IEA
- Polr2l (polymerase (RNA) II (DNA directed) polypeptide L): part of, IBA; ISO
- Polr1a (polymerase (RNA) I polypeptide A): part of, IDA PMID:15226435; IDA PMID:9236775; IBA; ISO; 1 more
- Polr1d (polymerase (RNA) I polypeptide D): part of, IDA PMID:15226435; IBA; IEA; ISO
- Polr1c (polymerase (RNA) I polypeptide C): part of, IDA PMID:7929437; IBA; IEA; ISO
- Polr1g (RNA polymerase I subunit G): part of, IDA PMID:15226435; IBA; IEA; ISO
- Polr1e (polymerase (RNA) I polypeptide E): part of, IDA PMID:8641287; IBA; IEA; ISO
- Polr2k (polymerase (RNA) II (DNA directed) polypeptide K): part of, IBA; ISO

Genes annotated directly: part of, IBA; IEA; ISO (5):
- Polr2h (polymerase (RNA) II (DNA directed) polypeptide H)
- Polr2e (polymerase (RNA) II (DNA directed) polypeptide E)
- Polr2f (polymerase (RNA) II (DNA directed) polypeptide F)
- Polr1h (RNA polymerase I subunit H)
- Polr1f (RNA polymerase I subunit F)

Identifier: GO:0005736
Synonyms: DNA-directed RNA polymerase I complex
Parent terms: is a DNA-directed RNA polymerase complex; is a nuclear protein-containing complex; part of nucleolus
